Organism: Homo sapiens
Source: Harmonizome dataset GO Molecular Function Annotations 2025
Set type: molecular function
Association: gene-molecular function associations from curated gene annotations
Measurement: association by literature curation

Genes (13):
SLC22A1, SLC22A7, SLC22A8, SLC22A2, SLCO4A1, SLCO1B1, ABCC3, SLCO2A1, SLC22A6, SLCO2B1, SLC22A11, SLCO3A1, ABCC4

Set: icosanoid transmembrane transporter activity
Catalysis of the transfer of icosanoids from one side of the membrane to the other. (Gene Ontology, GO_0071714)
Link: http://amigo.geneontology.org/amigo/term/GO:0071714
